Amiloride hydrochloride dihydrate
Homo sapiens, DSigDB

Evidence: ChEMBL activity

Targets (1):
- HSD17B10 (hydroxysteroid 17-beta dehydrogenase 10): Potency 12589.3 nM
